acyl binding
Drosophila melanogaster, Gene Ontology annotations

Binding to an acyl group, any group formally derived by removal of the hydroxyl group from the acid function of a carboxylic acid.

Identifier: GO:0000035
Parent terms: is a small molecule binding
Aspect: molecular function
Evidence codes: IBA biological aspect of ancestor

Genes annotated directly (1):
- ND-ACP (NADH dehydrogenase (ubiquinone) acyl carrier protein): enables, IBA
